MPP89
Homo sapiens, Harmonizome dataset CCLE Cell Line Gene Mutation Profiles

disease: mesothelioma (Cell Line Ontology, CLO_0007858)

Set type: cell line
Association: gene-cell line associations by mutation of gene in cell line
Measurement: gene mutation by hybrid capture sequencing

Genes (84):
AAK1 ABL2 ACACA ADAM17 ADAM28 AKAP12 AKAP9 APC ARID1A BMP4 CATSPERB CEP43 CLTCL1 COPS5 CREB3L2 CTBP1 CYLD DDR2 EDN1 EEF1D EGFR EP300 FBN2 FGFR3 FLI1
FN1 GRIA3 HNF1A IFNB1 ILK ITPR2 KDM6A KLK7 MAML3 MAP3K1 MAP3K14 MAPKAPK3 MAPKBP1 MARK1 MECOM MLLT3 MN1 MSH3 MYH11 NCAM1 NCOA3 NDE1 NEDD9 NEK3 NF1
NF2 NR1H2 NUP98 PAX3 PAX5 PDE4DIP PDGFRA PGR PPARGC1A PRKD3 PRKDC PRKG1 RAD21 RB1 RECQL4 ROBO1 RPS6KA5 SEMA5B SLC14A1 STK26 STK31 STRADA TAOK1 TERT TLK1
TMEM123 TNNI3K TRIM33 UBR5 URB2 VEGFC VEGFD VPS13B WNK4
